# Epithelial Ovarian Cancer

Organism: Homo sapiens
Source: Harmonizome dataset DisGeNET Gene-Disease Associations
Set type: disease
Association: gene-disease associations curated from genetic association studies
Measurement: genetic association by data aggregation from genome-wide association and other genetic association studies

disease cluster belonging to disease group cancer (Genetic Association Database)

Genes (1053):
UGCG, F2RL2, NT5E, VEGFC, SYNPO2, GNGT1, CTSL, COL4A2, SOX4, ALDH1A2, KLK5, DHCR24, MUC13, CDKN3, CTCFL, MARCKS, CD46, NGF, HBEGF, CDH3, FGFR3, NCOA3, MAPK1, CXCR4, ARF4,
KEAP1, PARP1, NEDD9, TRIM59, AFDN, BST1, EIF3A, LHCGR, ADAM17, ABHD8, BCL2, CTBP2, CDKN1C, DICER1, BRAF, MT-CO1, HACD1, KIF7, CCNI, SERPINB5, LPAR3, VAT1, KRT13, HAVCR2, SYF2,
PARD3, MGMT, MCM2, TRIM28, KCNIP3, SUZ12, BABAM2, FLT1, FGF2, RCAN1, C4BPB, GPER1, DPH1, KISS1, ABCA12, KLK6, AMHR2, IL27, ATAD5, ATP1B2, MCAT, HOXA10, SPRY4, CARM1, CIB1,
SFRP5, EGFR, CEBPD, FUT8, SIRT1, IL6, DPY30, HK2, CYBB, AGR2, CDX2, ITGB3, DKK2, SERPIND1, FAS, FBLN5, AGT, PRMT5, NELL2, CTSC, F2R, NOTCH3, MMP3, CASP8, ALKAL2,
SRGAP1, HSD17B12, KIF2A, E2F1, MET, CIT, CARD11, PAX8, SPARC, GALNT6, HSPD1, IL2RA, RAB25, PLCG1, PPP1R11, ASPM, JTB, VEGFA, CDK2, MUC16, CARD14, GSTK1, FZD4, SLC35A2, CCN2,
MARCHF7, CTAG2, SNRPN, ECM1, USP17L2, TGFBR2, DUSP6, TNFSF12, NRF1, ANXA4, XPC, THY1, CTSK, IL31, WNT4, LHX6, ARHGEF10L, CHST3, STIP1, LMLN, ADPRH, PMS2, SKAP1, B4GALNT1, WNK1,
KPNB1, PTEN, ZEB2, SHBG, ABO, CCT4, CDH1, MAD2L1, MAPK8, MLH1, SOX11, AKT2, PIK3CB, ADH4, ZIC2, TGFB1I1, TET1, PRSS2, IL37, CD47, DENR, SMAD2, HELQ, MYDGF, ARHGAP27,
AKAP6, LIN28B, DDX4, ROS1, SULT1E1, NOB1, ANGPT1, INVS, NFKBIA, NBN, VDR, TNFRSF6B, FBXW12, CLEC14A, CD59, JPT1, IL6R, CDK6, KLK15, SNCA, CCNG2, CAP1, RGS5, ABHD11, CCNE2,
MCPH1, KRT17, PPA1, RNF19A, HP, SERPINF2, TNFAIP8, RUVBL1, NFIX, TGFA, APC, HNF1B, FOXA2, SSTR4, ADRA1A, HYAL1, ANXA2, RAB22A, CX3CL1, BRMS1L, ABCA2, IL1A, ACE, PRNP, TRIM2,
CD34, MAPK3, NLK, IL36A, RBM3, UBR5, FERMT2, MAPK14, USP7, PDCD1LG2, VCAN, BMAL1, USP10, TUBB3, SRRM2, RAD51B, PTCH1, MELK, PRSS3, SORBS1, RBMS3, CSTB, GALT, RRBP1, CLDN3,
HSF1, LGALS7B, CCL18, SRPK2, FOXM1, PLEKHM1, AKAP3, EPHB2, PLK2, TSG101, TWIST1, IL21, MKNK1, TRIM27, PSIP1, BMI1, SLC1A5, RPL10, YY1, SETD7, MSH2, TAFAZZIN, PLK1, STAG3, ICMT,
RASSF1, NR1I2, GAB1, FBP1, F9, CDKN1A, KISS1R, TEX11, PRDX1, MUC20, RPL17-C18orf32, TBL1XR1, CHP2, CSF3, FKBP4, SMAD4, SAMHD1, WASF1, CCL2, GALNT14, ESR2, ACRBP, NF1, SOCS3, PPP1R2C,
CTAG1B, ALKBH5, WT1, TNF, FUBP1, CALR, MRC1, TCEAL7, FANCA, FOXO3, MAP1LC3B, CTHRC1, CRP, HSP90AA1, CYLD, MARK2, ADIPOQ, VEGFD, PHF13, C4BPA, CD33, SPDYA, CD226, SLC46A1, NEFH,
RSPO1, UBE2I, PIK3CA, BRD4, LPA, CCL5, HOXA7, FOXO1, PRKN, FANCF, KDM6B, CKS2, SNAI1, POTED, KIF20A, CCDC6, MXI1, TET2, CPE, CLOCK, TYMP, PAX3, PDCD4, ERCC2, DIAPH3,
SLC22A16, ADM, LGALS7, MARCHF8, F10, FSHR, MT-CO2, IL18, SLC9A1, PEA15, SLC13A2, FGF3, CASP3, BCL9, SETD1A, KIFC1, CD68, ATM, FOLR1, CXCL11, DCLK1, ESR1, MMS19, KL, ADAM12,
PRAME, MARCHF1, SMO, SOX2, CD40, SRY, GRHL2, TBC1D16, E2F4, IGF1R, KLK13, SFRP1, STN1, ADIPOR1, B2M, BACH1, CCDC54, XRCC1, CIB2, ANO1, CAMK2N1, BTN3A2, MED12, TXN, NKX2-8,
CLIC1, MRE11, LIN28A, PROM1, WWOX, GPC6, ESRP1, PDCD6, TGM7, ICAM1, NRP1, ERCC4, ACTB, SERPINB2, RELA, TRIB2, TOP2A, GCNT3, UGT2A2, ELK1, DUSP1, CSF1R, RABEP2, BAG4, RAD50,
PVR, IL18BP, SERPINA7, REL, PAX1, RACK1, MICA, BCL6, PLB1, GRB10, ALOX12, HOXB3, BPIFC, ALB, CALCRL, FBXW7, GSTP1, FOSB, DSC2, ARRB1, GRN, VCAM1, CLDN4, BEST1, CAMK2D,
GC, ADAM23, KRT7, ALDH1A1, HOXD10, JAK2, CCNE1, TP53, NAT2, CHMP4C, MTA1, KDM4B, RPL17, MECOM, SIK2, CMA1, KHDRBS1, ANG, LGALS1, MLLT10, SPP1, NRP2, HRAS, PLAUR, POLDIP2,
RNH1, SLC7A11, TERT, EGR1, SPAM1, SPARCL1, HSPB3, BRCA1, FOXP3, BSG, SLC16A1, ADH1A, GYPC, OGG1, KDM5B, DNER, GALNT1, MXD1, NFYA, HSPA14, HOXC6, IL22, PDIA3, EZR, EDNRA,
STK11, SP1, TNMD, CD82, ITGB2, HSPA1B, MMP14, BCL2L1, BRD2, ABCC4, SET, SEPTIN9, LY75, BARX2, FASLG, MMP1, KIT, LGR5, CXCL8, CLPTM1L, ACLY, TPT1, CLDN10, RAD51D, SOD1,
IGFBP2, CLDN7, CCL21, LAG3, SMAD7, CSF2, WNT5A, GCLC, TYMS, NTRK1, TEK, AIMP2, TBX21, BTRC, DPYD, GALNT3, HIF1A, CTSB, TIPARP, CKB, RAD52, ANXA10, LEP, CRY1, SEMG1,
PTOV1, HOXD8, LMX1A, XIAP, SPRY1, WFDC2, NECTIN2, ZWINT, PDGFD, CRMP1, RHOC, FLOT1, PRIMA1, HPSE, RARB, TNC, FUT1, ING4, INSR, SMYD3, ADRM1, CREB5, DNM1L, UTS2R, CDKN2B,
MAPT, NLRP2, FSCN1, CXCL17, PECAM1, SOHLH2, CT45A1, DOK1, SLCO6A1, FGF7, PNPO, AR, PLXNA1, PLA2G1B, SPA17, DNAJC15, NANOG, BNC2, MTG1, CHUK, S100A10, KLRC4-KLRK1, SEMA4D, BCAT1, CDKN2A,
ST7L, SERPINB6, PGR, EGFL6, CXCR6, SOX3, SMUG1, ABCB10, CLIC4, CD44, KLRK1, ADRA1D, TUBA4B, SEPTIN6, S100A6, CD24, PPARGC1A, BRCA2, TCF4, PALB2, SDC1, NRAS, DKK4, EFNA1, CCN1,
HGFAC, VGLL3, XRCC2, PTGS1, GSTM1, NFKBIB, MAD1L1, PLXDC2, WWTR1, SCO2, HPGDS, HMGB1, ANGPTL4, CHKA, ATG3, YAP1, HS3ST2, CARTPT, PSMB4, KSR1, HLA-G, BRS3, SERPINB3, SAFB, EPCAM,
SLC39A11, TRAF2, PTN, LOX, PDLIM5, TP73, MSX1, KLK7, PRPF31, PES1, SENP3, AGTR1, IGFBP7, KIF15, MSLN, COL11A2, PIWIL1, PDCD1, FEN1, ADRA2B, FMR1, TOMM34, ERCC1, BMP2, RYK,
CTAG1A, KLK11, MAP2K7, EGF, SPINK1, RUNX2, BRD7, MT-CYB, XPO1, RAD51C, GAPDH, NME1, ELAVL2, HSPB2, MAML2, DMD, RAD51, MYH9, GPX6, ELANE, MAL, PIWIL4, AKT1, LDLR, COMT,
IGFBP1, CCR1, ERBB3, OPCML, IDS, HDGF, RET, BDNF, GINS2, YWHAZ, SMN2, VIM, CDK1, CHGB, MSH6, LOC100288966, TLR4, BTLA, GTF2F2, GPC5, SFN, ERBB4, MYD88, HTRA1, PRR13,
TRIP13, ROR1, GABPA, HLA-C, ITGAM, GNA12, NEU1, POU5F1, CTCF, TCF12, RUNX3, NQO2, CCNB1, SLC12A9, COL15A1, EPHX1, CCL22, NFE2L2, INTS2, CDKN1B, DIRAS3, WWC1, CDK14, CCND1, MTERF1,
TMPRSS3, CHEK2, EZH2, TGM2, HTATIP2, ASS1, NFKB1, LPAR2, MMP9, KIF14, KLF6, USHBP1, KDR, KDM2A, MAP2K1, SLC13A5, HFE, CHI3L1, PON1, ARHGAP24, IL33, NQO1, IFNG, GORASP1, ABCB1,
IL10, NFATC1, MAD2L2, RUNX1, KMT5A, PLEKHA7, CCND2, F11R, ROR2, EIF6, ACVR1C, ALOX15, ABCG2, MBD2, ERBB2, AHCYL1, MCAM, KPNA2, CA9, SPOP, SLC31A1, CD55, SPATA2, CYP17A1, PYCARD,
CCK, CDCP1, COL18A1, AGER, CXCL12, CTSD, DAPK2, ZFP36L1, PTPN11, IGF1, DDR1, DACT1, POSTN, SOD2, SLC25A45, HMGA2, CDKN2D, GTF2F1, TAS2R38, HGS, PTGS2, HGF, TWNK, CCN3, HYOU1,
RNASET2, SLC52A2, MUS81, SLC22A1, BABAM1, ITCH, IGF2, STUB1, CDH5, IL1B, TMED2, MCTS1, SEPTIN2, IL17D, PLXDC1, FGF13, SELPLG, NES, RRM2, DEK, MAP3K7, PTBP1, MDM2, PNO1, LGALS3,
DIABLO, CRK, CAT, ATG2B, ABI1, IL2, EBAG9, SLC2A1, BCL10, FOXA1, GNG12, SYNE1, SYTL2, KRAS, STS, PLAU, STAT4, GDF15, CDK7, RACGAP1, ANGPT2, L1CAM, CSF1, CENPA, GHRH,
NR2F6, CYP2D6, FOXP1, MAK16, CRISP2, TRPC6, SERPINE1, GSTM4, CSNK1D, CSNK2A2, HSPA1A, TIMM8A, NEURL1, SMN1, RSAD2, SHMT1, TNFRSF10B, STON2, BAX, ALCAM, GRAP2, ESRRA, ABCB6, ERCC3, ETV5,
MTOR, IL1RN, ENG, PRDX2, WAS, KIF1B, STOML2, LNPEP, FOSL1, ZG16B, RECQL, LIMK1, AKT3, AURKA, THBS1, MYLIP, FOLR2, GSTT1, BAG5, IDO1, BRIP1, EDN1, XRCC3, ADGRG1, F3,
EN2, LSR, ACKR3, NRG3, SIK3, PTK2, PRSS1, NR1H2, HOXA9, SRSF3, DLEC1, UTRN, NFIC, TNFRSF13B, TACSTD2, FGFR2, CAPN13, UNC93B1, CASP2, PIK3CD, RASSF7, CLU, SURF6, AMH, CYP19A1,
MYC, VTCN1, TUG1, LIMA1, MPO, PRDX5, HSPB1, SERBP1, EGFL7, NSF, STAT1, CFLAR, RGS4, PIN1, TBC1D9, DKK3, CTNNB1, SOX7, TGFB1, SFRP4, TRIM44, CHAF1A, LDLRAP1, XAF1, ID1,
MUC1, UGT2A1, USP5, GRP, NDE1, HOXA4, URI1, TGFBI, PTPRZ1, MLXIP, LARP1, SPZ1, RIF1, TNFRSF1B, PGF, PRSS55, SYT1, TNFSF12-TNFSF13, PLK4, SST, STAT3, CYP1B1, BTG3, SLC39A4, ST3GAL1,
CDK4, CD40LG, MMP7, LILRB1, RPSA, S100A7, DSC3, IKBKB, FPR1, PIK3CG, GMFG, ANKRD30A, HSPA2, TGFBR1, GPX1, TMEFF1, IGFBP3, CD274, AHSA1, OGFR, EPHA2, KLK4, CHD5, MMP2, GPR42,
ZEB1, HSPG2, CYP1A1, PIK3R3, SERPINC1, PPM1D, CXCL1, BAG3, FAP, SPRY2, EIF5A, ACTBL2, SLC67A1, GLI1, RPS6KA2, ST14, THBD, GNAS, PTPN6, AKR1C3, CASP4, MACC1, ITM2A, GOLPH3, LGMN,
MTDH, FPR2, BAGE

Link: https://www.disgenet.org/browser/0/1/0/C0677886
